RFX2 (regulatory factor X2)
Homo sapiens, ChEA3 tissue library, endocrine glands

Content: genes co-expressed with the factor in samples of this tissue

Co-expressed genes (300):
RP11-503N18.5 EFCAB12 ZNF660 P4HA3 FAM180A KLF4 CTD-2062F14.2 ZNF90P1 KIAA2012 CA14 ZNF684 ZNF321P PPP2R1B USP6 SCML4 CHRM2 GOLGA6L22 GMEB1 MTX1 ZNF584 CTC-512J14.7 HPSE FAM216A TMPRSS3 KLRG1
RP11-382D8.5 UTS2B OSBPL6 HYLS1 SAMD15 ZDHHC12 GCC1 ATP7A NUCLEOLINP1 SMC5 LYSET CACNB4 TBPL2 ALDH8A1 ZNF492 HNRNPA1P40 CCDC157 MYT1L TNIP3 VMAC SCHIP1 NUDT6 RP11-280O24.3 ARSB ADGRG4
CD2BP2 FAM174C RP11-606M12.1 CTD-2301A4.1 DCC SLC23A3 RP11-745A24.2 DNAJC24 C4BPA CYP4F22 KCNC2 GADD45G TYW1B RP11-560G2.2 NOM1 ZNF284 GGTA1P MIS12 TJAP1 MOSPD1 OPRK1 RP11-522B15.6 TFIP11 PIGW RP11-69M1.3
SRRD HFE GPRASP3 SLC61A1 MRE11 RP11-254B13.4 RINT1 PPP1R14A CHCHD3 MRPL14 GABRA2 USP38 CACNA1G ZNF425 NWD1 MSANTD1 CTD-2184D3.1 DUXAP7 SLC25A33 DCAKD TACR2 B9D1 DHRS7B SLC38A9 TUBBP1
TBC1D27P TLR6 GRIA3 STAG1 STAC2 RIMKLA CHL1 RP11-209A2.1 WASL MINDY2 IL1RAP PNP CTD-2545G14.7 RP11-270M14.1 ZSCAN22 ZNF175 CLDN12 MTCO1P14 NVL NALF1 MED21 COMMD3 MIMS1 PHKG2 ATP1B4
PAQR3 CORO7 B3GNT4 PDE12 ZNF440 RNASEH2C ZNF468 NPAS3 WDR62 CHEK2 ARHGEF10 SYDE2 CEP43 ARMH4 CACNA1F OSTC RIOK3 SLC6A8 ELOCP33 DPY19L2P2 DAMA-236L13.20 CDKL1 FANCB ZNF845 MRPL24
ICA1L DNASE1L3 TVP23C WDR89 PAG1 GFRAL HSD17B2 ZNF788P HSD3B7 CSTF1 SERPINB5 CHERP RP11-10O17.1 NFKB1 SH3GL3 MICOS13 SLAMF7 POLR2D TRPM8 COMMD3-BMI1 HRK STIL CFAP97D1 BAG4 SPRYD7
TSACC MRPS9 TMEM131L GPR12 PACRGL ARMC10 ZNF18 CCNYL2 DLX6 RP11-15G8.1 FKBP14 MYB ZNF519 ZNF551 CNTRL MEF2A CCDC13 RP11-468E2.4 ZNF273 SACK1E WEE1 APTX RRM2 MAP7D2 ZNF215
ZNF625-ZNF20 NDUFA8 GPNMB AURKAIP1 RP11-814E24.1 TMEM38A DECR2 CD180 SYT9 STRIP2 MROH7 GNRH1 HNRNPCP7 BUD31 UFD1 TUBB2A RPS6KB1 CSAG1 ALKBH1 CTD-2561J22.2 ARIH2OS H4C15 RIOK1 TMEM156 RP11-386I23.1
DGUOK DHX29 KLHL34 ZNF780A EZH2 KCTD9 OAS1 ROCK1P1 DLEU1 ENTREP3 SENP5 CCDC167 CT47A12 MCM7 SDE2 ZNF887P IFRD1 THAP12P3 C4orf46 METTL21A LIN52 CGRRF1 TRAPPC6B HDGFL1 SOCS4
AMD1 PPP1R15A ZNF844 ST3GAL2 CDKN2AIP XRCC2 MYOZ3 ZNF264 MAGEA12 PER2 FBXO33 CXorf38 ZNF433 RALBP1 PPM1AP1 SPC24 RBM24 CABLES2 RP11-404O13.4 AC004980.10 CKS2 GPATCH2 RSRC2 WASH2P ATG4D
RP11-353H3.1 GCNT2 MAGEC2 CLDN15 MAGEA2B MOV10L1 SYT17 RBL1 AC073091.2 DYRK3 VCPKMT CSAG4 VCX3A ZNF410 AC002429.5 DPPA4 SEPTIN7P6 ZNF707 SLC60A1 MAGEA2 ONECUT2 SRD5A1 ZNF396 FRAT2 BCL2L15
